microRNA set: CCNY
Species: Homo sapiens
Database: miEAA, miRTarBase mature

microRNAs (30):
hsa-miR-193b-3p, hsa-miR-93-3p, hsa-miR-3613-3p, hsa-miR-4472, hsa-miR-6516-5p, hsa-miR-4696, hsa-miR-744-5p, hsa-miR-1252-5p, hsa-miR-6835-5p, hsa-miR-6842-5p, hsa-miR-1296-3p, hsa-miR-1225-3p, hsa-miR-1233-3p, hsa-miR-4733-5p, hsa-let-7b-5p, hsa-miR-4497, hsa-miR-6499-3p, hsa-miR-6803-5p, hsa-miR-4447, hsa-miR-4795-5p, hsa-miR-215-5p, hsa-miR-6751-5p, hsa-miR-186-3p, hsa-miR-4669, hsa-miR-7110-5p,
hsa-miR-192-5p, hsa-miR-455-3p, hsa-miR-298, hsa-miR-922, hsa-miR-6752-5p
